Organism: Mus musculus
Source: MSigDB 2026.2.Mm, GO biological process

Members (47):
Ldlrap1, Apoe, Washc1, Lrpap1, Cd36, Lipc, Itgb3, A1cf, Lpl, Adipoq, Ldlr, Ces1g, Vldlr, Dgat2, Apoc2, Csk, Abcc8, Apom, Fabp1, Hnrnpk, Mttp, Ehd1, Trem2, Rbm47, Msr1,
Gpld1, Mylip, Lipg, Anxa2, Crp, Apoc3, Lmf1, Commd1, Apoa5, Gpihbp1, Cnpy2, Scarb1, Itgav, Nr1h4, Apoc1, Khsrp, Lipa, Pcsk9, Apoa2, Apob, Il19, Apobec1

Set: GOBP_PLASMA_LIPOPROTEIN_PARTICLE_CLEARANCE
plasma lipoprotein particle clearance
Exact source: GO:0034381
